anaerobic glycerol catabolic process
Aspergillus nidulans FGSC A4, Gene Ontology annotations

The anaerobic chemical reactions and pathways resulting in the breakdown of glycerol, yielding energy in the form of ATP.

Identifier: GO:0019588
Synonyms: glycerol fermentation
Parent terms: is a fermentation; is a glycerol catabolic process
Aspect: biological process
Evidence codes: IEA electronic annotation

Genes annotated directly (1):
- ANIA_00034 (putative dihydroxyacetone kinase (DakA)): involved in, IEA
